regulation of protein stability
Homo sapiens, Gene Ontology annotations

Any process that affects the structure and integrity of a protein, altering the likelihood of its degradation or aggregation.

Identifier: GO:0031647
Parent terms: is a regulation of biological quality
Child terms with annotated genes: protein destabilization (45); protein stabilization (234)
Aspect: biological process
Evidence codes: EXP inferred from experiment; HMP high-throughput mutant phenotype; IBA biological aspect of ancestor; IC inferred by curator; IDA direct assay; IEA electronic annotation; IEP expression pattern; IMP mutant phenotype; ISS sequence or structural similarity; TAS traceable author statement

Genes annotated directly (70):
- ADGRV1 (adhesion G protein-coupled receptor V1): involved in, ISS
- ANK2 (ankyrin 2): involved in, IC PMID:18832177
- APOA2 (apolipoprotein A2): involved in, IDA (has input APOA1) PMID:14967812
- APTX (aprataxin): involved in, IMP PMID:16777843
- ASPH (aspartate beta-hydroxylase): involved in, IEA
- AURKA (aurora kinase A): involved in, IMP PMID:15987997
- BAG6 (BAG cochaperone 6): involved in, IDA PMID:21636303; IMP (part of ERAD pathway) PMID:21636303
- CASP3 (caspase 3): involved in, IDA PMID:17553422; IEA
- CCAR2 (cell cycle and apoptosis regulator 2): involved in, IDA PMID:23398316
- CD81 (CD81 molecule): involved in, IMP (has input TFR2) PMID:25635054
- CDKN2A (cyclin dependent kinase inhibitor 2A): involved in, IEP PMID:10360174; ISS
- CDKN2AIP (CDKN2A interacting protein): involved in, IMP PMID:12154087
- CMTM6 (CKLF like MARVEL transmembrane domain containing 6): involved in, IMP PMID:28813410
- CTSA (cathepsin A): involved in, IMP PMID:12505983; IEA
- DACT1 (dishevelled binding antagonist of beta catenin 1): involved in, IDA PMID:21262972
- DAD1 (defender against cell death 1): involved in, IMP (occurs in oligosaccharyltransferase complex; has input STT3A; has input STT3B) PMID:22467853
- DDI1 (DDI proteasomal shuttling factor 1): involved in, IMP PMID:29290612; IBA; IEA
- DDI2 (DDI proteasomal shuttling factor 2): involved in, IMP PMID:29290612; IBA; IEA
- DDOST (dolichyl-diphosphooligosaccharide--protein glycosyltransferase non-catalytic subunit): involved in, IMP (occurs in oligosaccharyltransferase complex; has input STT3A; has input STT3B) PMID:22467853
- DDRGK1 (DDRGK domain containing 1): involved in, IDA PMID:28128204
- DSG3 (desmoglein 3): involved in, IMP PMID:22294297
- FAM107A (family with sequence similarity 107 member A): involved in, IMP PMID:28604741
- FBXO4 (F-box protein 4): involved in, IMP (has input TERF1) PMID:16275645; IDA (has input TERF1) PMID:24389012; IEA
- FBXO7 (F-box protein 7): involved in, IDA PMID:15145941
- GET4 (guided entry of tail-anchored proteins factor 4): involved in, IDA PMID:21636303; IMP (part of ERAD pathway) PMID:21636303
- GGA3 (golgi associated, gamma adaptin ear containing, ARF binding protein 3): involved in, IDA PMID:17553422; IDA PMID:20484053
- GNL3L (G protein nucleolar 3 like): involved in, IDA (has input TERF1) PMID:19487455; IMP (has input TERF1) PMID:19487455
- HDAC3 (histone deacetylase 3): involved in, IDA PMID:25190803
- HDAC6 (histone deacetylase 6): involved in, IMP (has input SOD1) PMID:23580651
- HDAC8 (histone deacetylase 8): involved in, IDA (has input SMG5) PMID:16809764
- HSPA8 (heat shock protein family A (Hsp70) member 8): involved in, IMP (has input BBC3) PMID:26212789; IEA
- INSC (INSC spindle orientation adaptor protein): involved in, IDA (has input GPSM2) PMID:22074847
- KAT2A (lysine acetyltransferase 2A): acts upstream of or within, IMP PMID:20562830
- LAMP2 (lysosome associated membrane protein 2): involved in, IMP (has input BBC3) PMID:26212789
- LRRK2 (leucine rich repeat kinase 2): involved in, IMP PMID:26014385
- LSS (lanosterol synthase): involved in, IMP PMID:26200341
- MUL1 (mitochondrial E3 ubiquitin protein ligase 1): involved in, IEA
- MYCNOS (MYCN opposite strand): involved in, IMP PMID:24391509
- NEDD4L (NEDD4 like E3 ubiquitin protein ligase): involved in, IMP PMID:27445338
- NEGR1 (neuronal growth regulator 1): acts upstream of or within, IDA PMID:27940359
- PANO1 (proapoptotic nucleolar protein 1): involved in, IDA PMID:22094112
- PIN1 (peptidylprolyl cis/trans isomerase, NIMA-interacting 1): involved in, IMP PMID:25576397
- PINX1 (PIN2 (TERF1) interacting telomerase inhibitor 1): involved in, IMP (has input TERF1) PMID:24415760
- PRKN (parkin RBR E3 ubiquitin protein ligase): involved in, IMP (has input RAB7A) PMID:26911690
- PTEN (phosphatase and tensin homolog): involved in, IMP PMID:10866658
- RNF128 (ring finger protein 128): involved in, IMP (has input TFR2; has input CD81) PMID:25635054
- SEPTIN8 (septin 8): involved in, IDA PMID:27084579
- SH3GLB1 (SH3 domain containing GRB2 like, endophilin B1): involved in, HMP (has input PINK1) PMID:24270810
- SIAH3 (siah E3 ubiquitin protein ligase family member 3): involved in, IMP (has input PINK1) PMID:24270810
- SREBF1 (sterol regulatory element binding transcription factor 1): involved in, IMP (has input PINK1) PMID:24912190
- STUB1 (STIP1 homology and U-box containing protein 1): involved in, IDA (has input SMG5; part of protein ubiquitination) PMID:16809764
- SUGT1 (SGT1 assembly cochaperone of MIS12 kinetochore complex): involved in, IDA PMID:23935490
- SUMO1 (small ubiquitin like modifier 1): involved in, ISS
- TARDBP (TAR DNA binding protein): involved in, IMP PMID:27123980; IEA
- TBX3 (T-box transcription factor 3): involved in, IEA
- TERT (telomerase reverse transcriptase): involved in, IDA (has input TERF1) PMID:24415760; IDA (has input PINX1) PMID:26194824; IMP (has input PINX1) PMID:26194824
- TF (transferrin): involved in, TAS (has input TFR2) PMID:25635054
- TOMM7 (translocase of outer mitochondrial membrane 7): involved in, IMP (has input PINK1; occurs in neuron; occurs in mitochondrion; has input MFN1; has input PRKN) PMID:24270810
- TRIM24 (tripartite motif containing 24): involved in, IMP PMID:19556538; IBA; IEA
- UBL4A (ubiquitin like 4A): involved in, IDA PMID:21636303
- USP19 (ubiquitin specific peptidase 19): involved in, ISS; IBA; IEA
- USP28 (ubiquitin specific peptidase 28): involved in, IMP PMID:24623306; IBA
- USP36 (ubiquitin specific peptidase 36): involved in, IMP PMID:27445338; IBA
- USP4 (ubiquitin specific peptidase 4): involved in, IDA PMID:16472766; IBA
- USP7 (ubiquitin specific peptidase 7): involved in, IDA PMID:27123980; IBA; IEA
- USP8 (ubiquitin specific peptidase 8): involved in, IMP PMID:27302062; IBA
- VPS11 (VPS11 core subunit of CORVET and HOPS complexes): involved in, HMP (has input PINK1) PMID:24270810
- VPS35 (VPS35 retromer complex component): involved in, IMP (has input WLS) PMID:18193037; IEA
- XBP1 (X-box binding protein 1): involved in, IDA PMID:25190803
- YWHAZ (tyrosine 3-monooxygenase/tryptophan 5-monooxygenase activation protein zeta): involved in, EXP PMID:21554249

Genes annotated directly: involved in, IBA (61):
USP32, USP17L24, USP17L22, USP43, USP21, USP9Y, USP17L18, USP17L12, USP25, USP17L6P, USP17L19, USP38, USP17L10, USP12, USP16, USP9X, USP37, USP17L21, USP17L15, USP18, USP24, USP22, USP42, USP51, USP27X,
USP17L2, USP35, USP44, USP2, USP17L20, USP30, USP1, USP17L3, USP31, USP47, USP50, USP5, USP49, USP13, USP48, USP17L11, USP17L8, USP40, USP33, USP17L5, USP3, USP17L4, USP45, USP34, USP11,
USP26, USP17L7, USP10, USP20, USP6, USP29, USP15, USP17L13, USP17L1, USP17L17, USP46

Genes annotated directly: involved in, ISS; IEA (5):
B4GALT5 GIPC1 MOSMO PYCARD TMEM25

Shown not to apply (2):
- TPR (translocated promoter region, nuclear basket protein): involved in, IMP PMID:21613532
- KHDRBS1 (KH RNA binding domain containing, signal transduction associated 1): involved in, IDA PMID:21613532

Complexes and other annotated entities (1):
- BAT3 complex: involved in, IDA PMID:21636303; IMP (part of ERAD pathway) PMID:21636303

Further genes annotated to more specific terms (247):
TUBA1A PAQR4 CPN2 BAG3 HPS4 MDM2 WNT10B CALR RASSF1 DSP NAA30 TTI2 FBXW7 PFDN1 CSNK2A1 CDC73 NLK CAPN3 PARK7 CBL BAG2 NR1D1 SRC CD74 SPPL2C
APOA1 PER3 PIM1 ATP1B3 CBLB SEC16A OTUD3 PDRG1 PYURF UFL1 SOX4 RNF139 DSC3 HYPK RAD23A CDC37L1 AHSP ZBED3 MSX1 PAK4 CTSH MAPK8IP3 UTP25 CRYAA POLR2E
SOX17 PLPP3 LAMP1 DSG1 SMAD7 PRKCD MCM8 BAG4 HSP90AB3P HSP90AB4P STX12 CCT6A IRGM COA8 DNAAF10 CCT4 COG7 VBP1 DVL1 CCDC88C STXBP4 WIZ PFDN2 SAXO1 NAPG
H1-5 C10orf90 CBX4 KLF1 CCT2 BAG5 PDCL3 CREBL2 NOP53 CHEK2 PPIB RPAP3 SERF2 TESC TSC1 HTT FLOT2 RTN4 PFN2 CCT3 GBA3 RABL3 EP300 PFDN5 ZSWIM7
FLNA TAF9B PTGES3 URI1 TAF9 TNIP2 MTMR9 CCT7 AFM HOXB-AS3 PML TAF1 CCT8 DERL1 CRYAB CRTAP CDK7 PARVA PHB2 SAV1 RAB21 ATP1B2 RUVBL1 GPIHBP1 SNCA
PPP1R10 PRKRA ATM MTOR PIH1D1 PIK3R1 MFSD1 HSPD1 CEP63 TSPAN1 CAMLG KDM8 SIRT1 CFP GNAQ STK4 GRN HIP1R TMC8 EPHA4 MARCHF7 BAG1 RUVBL2 HSP90AA2P DVL3
GLMP IP6K2 DAZAP2 VHL PHB1 COG3 DNAJA3 CSN3 MTMR1 SIAH1 IGF1 MT3 SEL1L HSP90AB2P PPARGC1A WFS1 SWSAP1 TCP1 TRIM37 MYLIP HAPSTR2 HSP90AA1 CLU GET1 P3H1
MDM4 PIH1D2 PYHIN1 TRIM44 PRNP HCFC1 ZNF207 TELO2 PDCD10 CUL3 RPL23 WDR81 DNAAF2 TRIM21 SERF1A UXT SENP2 TMC6 EGLN3 CCNH GTPBP4 CREB1 FYRD1 ASDURF TTI1
IFT46 PFDN6 PFN1 TRIM39 PEX19 DBR1 UBE2B TMEM88 EFNA1 IAPP SPAG1 TYROBP AKT2 MORC3 GSN D2HGDH GAPDH SIRT6 ATP1B1 SYVN1 MIR101-1 PEX2 NCLN FBXL3 HSPA1A
CDC37 ISOC2 SMAD3 STK3 CCT5 CARD8 CTNND1 PIM2 PEX6 HIP1 HSPB1 HSP90AB1 TBL1X HERC2 HSPA1B AAK1 PINK1 GPS1 RASSF2 PPP1CA A1CF CHP1
